Transcription factor: ATF6 (activating transcription factor 6)
Species: Homo sapiens
Database: ChEA3 tissue library, osteoblast
Content: genes co-expressed with the factor in samples of this tissue

Co-expressed genes (300):
ZNF25 TRPC1 RNF19A DCUN1D4 TM9SF2 TMEM267 HECTD2 SEL1L ATAD1 COG5 EXD2 ZMYM5 RNF139 XPOT CLIP1 RNF217 TTC13 GSK3B KBTBD7 GNAQ LMBRD2 NCKAP1 GPBP1L1 PRSS23 DNAJB14
MMGT1 KIAA0232 SOS1 RIC1 KMT5B RAD17 RAB2B RALGAPB DAAM1 SLC35A5 SCAF11 ZNF518A DPY19L4 BMPR2 ZNF322 FPGT TMEM260 TMEM168 PREPL DPP8 DTWD2 PHKB ZNF260 TRAPPC11 PTAR1
PRKACB PJA2 RHOT1 LPGAT1 LANCL1 HCFC2 KLHL9 GPX8 CEP290 ZNF112 MANEA FEM1B ZDHHC21 ATRN CCNT2 AKAP10 CLCN3 KLHL27 ZNF134 GFPT1 PLEKHA1 IL1RAP ZNF140 RNF103 MICU3
RNF170 COG3 CDC42BPA CCPG1 GPATCH2L FKTN SOS2 ODR4 VPS13A SLC9A6 TMEM106B ZNF181 RAP1GDS1 ITGAV ESYT2 IARS1 CLCC1 IMPACT UTP14C PLA2G12A FBN1 RIMOC1 ALDH1L2 TCEA1 WDR41
BCLAF3 CHM MAP9 CD58 AKAP11 CTTNBP2NL SENP6 PRKAB2 TNKS2 STAM2 WDR44 KLHL28 ZNF84 CAMSAP2 RAB3GAP1 TMX3 ZDHHC17 RAB6A VEZT POLI ZMYND11 TERF1 LATS1 MAP7D3 ZNF449
ARFIP1 RBAK ZFP28 ZXDB ZNF287 SGPP1 YTHDF3 SKIL ZBTB11 ELMOD2 TMCC1 CTD-2623N2.3 BRD10 FHIP2A MAP4K5 MORC3 FBXW11 ZNF12 BRAF ZNF565 FBXO3 ARB2A NHLRC2 FBXL3 ZNF615
DIXDC1 ZMYM2 ZNF248 FNDC3B DMTF1 ZNF329 ZNF624 PAFAH1B1 FBXL17 FSTL1 CASD1 ABHD13 RP11-30L15.4 PSAT1 NCOA7 MARCHF7 DNAJC10 TMED10 NALCN ZBTB1 KIDINS220 PIGK ITFG1 MAN1A2 NDFIP1
MIGA1 ATP11B ZNF41 PSEN1 RALGAPA1 TMEM47 UGGT2 DPY19L3 FBXO42 RAB3GAP2 SECISBP2L ASNS ZNF235 MMAA RTN4 DCAF10 SLC30A4 DCUN1D1 ARMC8 CLDN18 SHOC2 CLOCK FNBP1 MTDH SNX14
VPS36 PCDHB14 TSTD2 SPTLC1 PLEKHA8 SGMS1 RCOR3 PIK3CA TRAF6 LRRC49 GABPA KLHDC1 MAGT1 GTF2A1 CATSPERE PPM1A POGLUT1 UBR3 CCDC186 BTBD7 CAPN7 VCAN BTRC LEMD3 SLC66A3
LARS1 SGMS2 BICRAL TM9SF3 CMTM4 ZNF800 SIKE1 MON2 ZNF10 FAM91A1 CPEB2 RSF1 RALGAPA2 SPIN3 ZMYM6 ZFP90 REEP3 MXD1 KLHDC10 AFF4 DICER1 HYCC2 DCAF17 UBE2W AGL
XPR1 EDIL3 SLC25A36 CPE ANKRD50 ZNF18 AC068279.3 PLPP1 SLC9D1 TRAPPC6B ZNF613 RNF180 DYM PIGN FAM8A1 KIF3A AHCYL2 GNPAT VPS50 S100PBP LMBRD1 MRPS31P5 SSPN CASK ABI1
BBX CUL5 TRIP11 USP47 EVI5 TRIM13 ZBTB6 RELCH WDR11 AFTPH BBS10 SLC30A6 TBCEL EXOC8 ZNF441 LCA5 RP11-295P9.13 FCHO2 WDR47 ZSCAN21 TRIQK EFR3A PTPRM ZNF420 CALHM5
